GO term: positive regulation of response to oxidative stress
Species: Homo sapiens
Database: Gene Ontology annotations
Description: Any process that activates or increases the frequency, rate or extent of response to oxidative stress.
Identifier: GO:1902884
Synonyms: up regulation of response to oxidative stress; up-regulation of response to oxidative stress; upregulation of response to oxidative stress
Parent terms: is a positive regulation of response to stimulus; is a regulation of response to oxidative stress
Regulates: positively regulates response to oxidative stress
Child terms with annotated genes: positive regulation of cellular response to oxidative stress (1)
Aspect: biological process
Evidence codes: IMP mutant phenotype

Genes annotated directly (2):
- MACROH2A1 (macroH2A.1 histone): involved in, IMP PMID:23022728
- SELENON (selenoprotein N): involved in, IMP PMID:19557870

Further genes annotated to more specific terms (1):
- FADS2 (fatty acid desaturase 2)
